# GO0070986 left right axis specification

Organism: Homo sapiens
Source: miEAA, miRWalk GO mature

microRNAs (8):
- hsa-miR-1-3p
- hsa-miR-103a-3p
- hsa-miR-124-3p
- hsa-miR-148b-3p
- hsa-miR-17-5p
- hsa-miR-218-5p
- hsa-miR-335-5p
- hsa-miR-590-3p
